Organism: Homo sapiens
Source: ChEA3 tissue library, osteoblast
Content: genes co-expressed with the factor in samples of this tissue

Co-expressed genes (299):
HOXC6, HOXC4, HOXA4, FST, HOXC5, HOXA5, CD68, SKAP2, SRGAP1, ISLR2, ADAMTS16, F8, HOXC9, HOXA3, DOK1, HOXA7, HOXC8, RERGL, FBLN7, CFAP96, ECM1, SH3BGR, DLX3, CCL28, HOXD8,
NECTIN4, TIMP3, SYT7, HCG4, OSBPL3, KCNC4, PARP3, IGFBP3, HK2, FGFR1, HOXA9, ICAM2, PPFIA4, SH3TC1, HOXA1, STXBP1, BHLHE40, HOXA2, TBX15, GYS1, DEPP1, RIPK3, SEMA3C, MYPN, VWA1,
RP11-834C11.12, BARX1, VEGFA, SLC38A5, MYO18A, PLOD2, ADGRL4, SPAG4, GPR146, SYNPO, BNIP3, FRMPD4, LHX9, KCNA7, CA12, KCTD11, SLC2A3, ATP1A3, SNHG28, ARLN, ANKRD37, GBE1, ZNF395, GPER1, ERGIC1,
FIBCD1, APH1B, PFKL, MNMIP1, PPP1R3G, GPI, SLC2A5, S100B, MMP19, ALDOC, RNF185, ESYT3, CCDC89, PFKFB4, CCDC74A, CDA, ZMYND8, KCNS1, ZNF23, ENO2, AC098614.2, NFASC, ANPEP, KRT18P56, GTF2IP13,
HOXA6, CCN5, HLA-G, HLA-J, PCOLCE2, MXI1, VKORC1, MTND1P34, ATP2A3, IL13RA2, DDX41, NTF4, ERO1A, FGF2, PRKY, NMNAT2, MAFIP, RP11-474D14.2, CTB-60B18.22, HLA-DPA1, BMPER, SLC6A8, PLAT, ADPRHL1, BNIP3L,
SACK1H, NDRG1, FER1L4, CRMP1, PDK1, ALKBH5, SLC6A4, GOLM1, F3, FAM180A, LGALS8, JADE1, ISLR, DLX4, ADSS1, NBL1, NRN1, LHB, LXN, STK35, TRAM2, LOX, RP11-304F15.5, CASP8, PAMR1,
OR1Q1, SERPINE2, PTPRH, RP1-229K20.5, ADTRP, CREG2, NT5E, OFD1P5Y, PRR29, NDNF, PLA2G2A, KRT33B, VEGFC, ROS1, PPP1R3B, CTB-60B18.17, CFAP99, IFNE, RP11-1G11.2, NTS, NRXN2, SRPK3, RP11-441M10.1, HTR6, COMP,
EPB41L1, POFUT4, ATG9B, RIMKLA, OR1J4, FAM43B, CTB-60B18.10, PES1P2, HLA-DPB1, TREM1, KDM3A, PFKFB3, CTB-60B18.6, CAMKK1, CPA6, CRLF1, PORCN, LBP, CA9, RPH3AL, GLB1L, HILPDA, GLTP, ISM2, C2orf72,
IGLON5, TPD52, HSD3B7, STAC, IL33, CTB-60B18.15, RPS20P22, PPP1R3E, SLAMF9, LCE3D, DYNLT3, TRH, IGSF9B, AC009336.19, DLK1, ELL2, EGLN1, TEK, CASKIN1, ADAM1A, CH17-13I23.2, WDFY2, LINC03040, SPINT4, SLC16A2,
RET, PRELP, SLC16A3, ZP1, ELFN2, TBC1D2, CTSZ, MTCYBP7, P4HA1, ALK, PIEZO1, SLC1A1, TG, PPP1R16A, DOC2B, ADRA2B, LRRC10B, PCDHGA12, ACOT11, FGL2, KISS1R, PDE4C, MUC13, PTPN22, RAC2,
STK4, CTAGE6, SPEF2, RAB40A, BICDL2, MTND2P28, CGB3, DPP7, GFRA2, CTSB, PKP3, MGAT5, CABIN1, TPBG, RPL17P50, SRD5A3, KAT6B, GPR157, OR1J2, RP11-93K22.1, LOXL3, SLC35E1, SLC27A1, BAIAP2L1, COXFA4L2,
HMOX1, CYP4F35P, AL592183.1, MMP10, CD300C, ZBTB8OSP1, PXN, RP11-432I13.6, CFAP20DC, FAM13A, DHRS9, RASA2, KRT8P43, EIF4EP4, TSKS, RP11-491H9.4, PPL, ZBTB38, VEGFB, COL22A1, MAPRE2, TCAF2P1, MTND2P19, CGB7

Transcription factor: HOXC10 (homeobox C10)
